HDAC2
Homo sapiens, Enrichr library BioPlex 2017

Set type: proteins that physically interact with the named protein or belong to its complex
Resource: http://bioplex.hms.harvard.edu/

Genes (17):
PHF20L1, WDR5, PCGF6, C22orf31, RBBP7, HMG20B, ING2, HMG20A, HDAC1, CYBRD1, SINHCAF, GATAD2B, MBD3L1, H2BC1, MIER2, ZNF219, L3MBTL2
